TRAP1 (Homo sapiens): relations recorded in curated interaction databases

TRAP1 interacts with AADAT (BioGRID) [PMID 31536960]; AARS2 (BioGRID) [PMID 34079125]; AASS (BioGRID) [PMID 34079125]; ABCB10 (BioGRID) [PMID 34079125]; ABCB7 (BioGRID) [PMID 34079125]; ABHD10 (BioGRID) [PMID 34079125]; ACAD9 (BioGRID) [PMID 32877691, 34079125]; ACAT1 (BioGRID) [PMID 34079125]; ACO2 (BioGRID) [PMID 34079125]; ACOT1 (BioGRID) [PMID 34079125]; ACOT2 (BioGRID) [PMID 34079125]; ACOT9 (BioGRID) [PMID 34079125]; ACTB (IntAct/BioGRID) [PMID 30021884]; AFG3L2 (BioGRID) [PMID 34079125]; AGR2 (BioGRID) [PMID 30575818]; AIMP1 (IntAct/BioGRID) [PMID 27173435]; AK2 (BioGRID) [PMID 26344197]; AK4 (BioGRID) [PMID 34079125]; AKAP12 (BioGRID) [PMID 35271311]; ALAS1 (BioGRID) [PMID 34079125]; ALDH1B1 (BioGRID) [PMID 34079125]; ALDOA (BioGRID) [PMID 26344197]; ALDOC (BioGRID) [PMID 26344197]; ANLN (BioGRID) [PMID 31586073]; ANO7 (BioGRID) [PMID 32176628].
TRAP1 interacts with ANXA5 (IntAct/BioGRID) [PMID 27173435]; APC (BioGRID) [PMID 35271311]; APEX1 (BioGRID) [PMID 28986522]; APP (BioGRID) [PMID 21832049]; ARIH2 (BioGRID) [PMID 31253590]; ARMC5 (BioGRID) [PMID 35687106]; ARSF (BioGRID) [PMID 33961781]; ASNS (BioGRID) [PMID 26344197]; ASS1 (BioGRID) [PMID 35271311]; ATAD3A (BioGRID) [PMID 34079125]; ATG16L1 (BioGRID) [PMID 30196744]; ATP5F1A (BioGRID) [PMID 34079125]; ATP5F1B (BioGRID) [PMID 34079125]; ATP5IF1 (BioGRID) [PMID 34079125]; ATP5MF-PTCD1 (BioGRID) [PMID 34079125]; ATP5PB (BioGRID) [PMID 34079125]; ATP5PF (BioGRID) [PMID 34079125]; ATPAF1 (BioGRID) [PMID 34079125]; AUH (BioGRID) [PMID 32877691]; AURKB (BioGRID) [PMID 31586073]; AXL (IntAct/BioGRID) [PMID 35384245]; BAG1 (BioGRID) [PMID 34428256]; BAP1 (BioGRID) [PMID 35446349]; BCKDHA (BioGRID) [PMID 34079125]; BIRC3 (BioGRID) [PMID 30948266].
TRAP1 interacts with BIRC5 (DIP) [PMID 27389535]; BLVRB (BioGRID) [PMID 35271311]; BRAF (BioGRID) [PMID 26084290]; BRD4 (BioGRID) [PMID 31239290]; BRD7 (BioGRID) [PMID 30940648]; BTRC (BioGRID) [PMID 36199071]; C1QBP (BioGRID) [PMID 22904065, 34079125]; C8orf82 (BioGRID) [PMID 34079125]; C9orf78 (BioGRID) [PMID 35241646]; CALD1 (BioGRID) [PMID 35271311]; CARS2 (BioGRID) [PMID 34079125]; CBS (IntAct/BioGRID) [PMID 27173435]; CCDC8 (BioGRID) [PMID 24711643]; CCDC90B (BioGRID) [PMID 32877691]; CCNB1 (BioGRID) [PMID 28678347]; CCNF (BioGRID) [PMID 36114006]; CDC5L (IntAct/BioGRID) [PMID 20467437]; CDK1 (BioGRID) [PMID 28678347]; CDK4 (IntAct/BioGRID) [PMID 23455922]; CDK5 (IntAct/BioGRID) [PMID 23455922]; CDK7 (BioGRID) [PMID 36042349]; CDK9 (IntAct/BioGRID) [PMID 23455922]; CEP250 (BioGRID) [PMID 23443559]; CEP72 (BioGRID) [PMID 23443559]; CFL1 (BioGRID) [PMID 26344197].
TRAP1 interacts with CFTR (IntAct) [PMID 36012204]; CHERP (HPRD) [PMID 12234937]; CHMP4B (BioGRID) [PMID 31586073]; CHMP4C (BioGRID) [PMID 31586073]; CIT (BioGRID) [PMID 31586073]; CLEC16A (BioGRID) [PMID 36538041]; CLIP1 (BioGRID) [PMID 35271311]; CLPB (BioGRID) [PMID 34079125]; CLPP (DIP/BioGRID) [PMID 27389535, 34079125]; CLPX (BioGRID) [PMID 34079125]; CNR2 (IntAct/BioGRID) [PMID 31616248]; COQ2 (IntAct/BioGRID) [PMID 29128334]; COQ3 (BioGRID) [PMID 26344197]; COQ5 (BioGRID) [PMID 34079125]; COQ6 (BioGRID) [PMID 34079125]; CORO7 (BioGRID) [PMID 34079125]; COX15 (IntAct/BioGRID) [PMID 29128334, 34079125]; COX4I1 (BioGRID) [PMID 34079125]; COX5B (BioGRID) [PMID 34079125]; COX6B1 (BioGRID) [PMID 26344197]; COX8A (BioGRID) [PMID 34079125]; CPNE3 (IntAct/BioGRID) [PMID 27173435]; CPSF6 (IntAct/BioGRID) [PMID 27173435]; CRKL (IntAct/BioGRID) [PMID 26496610]; CRNN (IntAct/BioGRID) [PMID 27173435].
TRAP1 interacts with CS (IntAct/BioGRID) [PMID 27173435, 31536960, 34079125]; CUL3 (BioGRID) [PMID 21145461, 35563538]; CUL5 (BioGRID) [PMID 21145461]; CUL7 (BioGRID) [PMID 24711643]; CXCR2 (IntAct) [PMID 21876773]; DARS2 (BioGRID) [PMID 34079125]; DBT (BioGRID) [PMID 34079125]; DDX24 (BioGRID) [PMID 34079125]; DDX3X (BioGRID) [PMID 34445801]; DDX46 (BioGRID) [PMID 35831314]; DHTKD1 (BioGRID) [PMID 34079125]; DHX15 (BioGRID/HPRD) [PMID 12234937, 35831314]; DHX30 (BioGRID) [PMID 34079125]; DLD (IntAct/BioGRID) [PMID 29128334, 34079125]; DLST (IntAct/BioGRID) [PMID 29128334]; DNAJA3 (BioGRID) [PMID 34079125]; DNAJC11 (IntAct/BioGRID) [PMID 26496610]; DNAJC8 (IntAct/BioGRID/HPRD) [PMID 12234937, 27173435, 35831314]; DND1 (BioGRID) [PMID 26186194, 33961781]; DUT (BioGRID) [PMID 26344197]; DYNC1H1 (BioGRID) [PMID 33961781]; EARS2 (BioGRID) [PMID 34079125]; ECH1 (BioGRID) [PMID 34079125]; ECHS1 (IntAct/BioGRID) [PMID 27173435, 31536960, 34079125]; ECI2 (BioGRID) [PMID 34079125].
TRAP1 interacts with ECSIT (BioGRID) [PMID 34079125]; ECT2 (BioGRID) [PMID 31586073]; EDEM3 (BioGRID) [PMID 28366632]; EEF1A1 (BioGRID) [PMID 24113185]; EEF1G (BioGRID) [PMID 24113185]; EIF2AK4 (BioGRID) [PMID 24113185]; EIF4A1 (BioGRID) [PMID 24113185]; EIF5B (IntAct/BioGRID) [PMID 27173435]; ELAC2 (BioGRID) [PMID 34079125]; ENO2 (BioGRID) [PMID 31536960]; ERAL1 (BioGRID) [PMID 34079125]; ESD (BioGRID) [PMID 35271311]; ESR2 (BioGRID) [PMID 29509190]; ESX1 (IntAct/BioGRID) [PMID 21988832]; ETFA (BioGRID) [PMID 34079125]; EXT1 (BioGRID/HPRD) [PMID 10545594]; EXT2 (BioGRID/HPRD) [PMID 10545594]; EZH2 (BioGRID) [PMID 36517590]; FAN1 (IntAct/BioGRID) [PMID 26496610]; FASTKD2 (BioGRID) [PMID 34079125]; FASTKD3 (IntAct) [PMID 20869947]; FASTKD5 (BioGRID) [PMID 32877691, 34079125]; FBXO6 (BioGRID) [PMID 22268729]; FECH (BioGRID) [PMID 34079125]; FHIP2B (IntAct) [PMID 34882091].
TRAP1 interacts with FKBP5 (BioGRID) [PMID 22863883, 35271311]; FLAD1 (BioGRID) [PMID 34079125]; FLT1 (IntAct/BioGRID) [PMID 35384245]; FLT3 (IntAct/BioGRID) [PMID 35384245]; FLT4 (IntAct/BioGRID) [PMID 35384245]; FN1 (IntAct/BioGRID) [PMID 19738201]; FNBP4 (BioGRID) [PMID 33961781]; FOLR1 (BioGRID) [PMID 34185411]; FXR1 (IntAct/BioGRID) [PMID 21653829]; GABARAP (IntAct) [PMID 20562859]; GABARAPL1 (IntAct) [PMID 20562859]; GABARAPL2 (IntAct) [PMID 20562859]; GAN (BioGRID) [PMID 26460568]; GAPDH (BioGRID) [PMID 24113185, 26344197]; GARS1 (BioGRID) [PMID 34079125]; GFM1 (BioGRID) [PMID 34079125]; GLRX (BioGRID) [PMID 26344197]; GLRX5 (BioGRID) [PMID 34079125]; GLS (BioGRID) [PMID 34079125]; GLUD1 (BioGRID) [PMID 34079125]; GOT1 (BioGRID) [PMID 31536960]; GPI (IntAct/BioGRID) [PMID 27173435]; GRPEL1 (BioGRID) [PMID 34079125]; GRSF1 (BioGRID) [PMID 34079125]; GSK3B (BioGRID) [PMID 30711629].
TRAP1 interacts with GSR (BioGRID) [PMID 31536960]; GTPBP10 (BioGRID) [PMID 34079125]; GUF1 (BioGRID) [PMID 34079125]; H2AX (IntAct/BioGRID) [PMID 20000738]; HADH (BioGRID) [PMID 34079125]; HADHA (BioGRID) [PMID 34079125]; HBS1L (HPRD) [PMID 12234937]; HDAC5 (BioGRID) [PMID 21081666]; HEATR3 (BioGRID) [PMID 35271311]; HEXIM1 (BioGRID) [PMID 29845934]; HGS (BioGRID) [PMID 19019082]; HINT2 (BioGRID) [PMID 34079125]; HLA-B (IntAct) [PMID 17353931]; HSCB (IntAct/BioGRID) [PMID 28380382]; HSD17B10 (IntAct/BioGRID) [PMID 29128334, 34079125]; HSDL2 (BioGRID) [PMID 26344197, 34079125]; HSF1 (BioGRID) [PMID 36339263]; HSPA5 (BioGRID) [PMID 24113185]; HSPA9 (IntAct/BioGRID) [PMID 30021884, 34079125]; HSPD1 (BioGRID/HPRD) [PMID 12234937, 34079125, 35831314]; HSPE1 (BioGRID) [PMID 34079125]; IARS2 (BioGRID) [PMID 34079125]; IBA57 (BioGRID) [PMID 34079125]; IDH1 (BioGRID) [PMID 31536960]; IDH2 (IntAct/BioGRID) [PMID 27173435].
TRAP1 interacts with IDH3B (BioGRID) [PMID 34079125]; IFITM3 (HPRD) [PMID 12234937]; IQGAP1 (BioGRID) [PMID 26344197]; ISCU (BioGRID) [PMID 34079125]; ISG15 (BioGRID) [PMID 34599178]; JUN (IntAct) [PMID 25609649]; KCTD9 (BioGRID) [PMID 36055981]; KDF1 (BioGRID) [PMID 32239614]; KDM4C (IntAct/BioGRID) [PMID 24981860]; KGD4 (BioGRID) [PMID 34079125]; KIAA1549 (BioGRID) [PMID 26084290]; KIF14 (BioGRID) [PMID 31586073]; KIF23 (BioGRID) [PMID 31586073]; KIF2A (IntAct/BioGRID) [PMID 26496610]; LAP3 (BioGRID) [PMID 35831314]; LARP7 (BioGRID) [PMID 29845934]; LARS2 (BioGRID) [PMID 34079125]; LETM1 (BioGRID) [PMID 34079125]; LGALS1 (BioGRID) [PMID 35271311]; LGALS3BP (BioGRID) [PMID 23443559]; LONP1 (BioGRID) [PMID 34079125]; LRPPRC (BioGRID) [PMID 34079125]; LRRK2 (IntAct) [PMID 24725412, 31046837]; LTA4H (BioGRID) [PMID 26344197]; LYPLAL1 (BioGRID) [PMID 34079125].
TRAP1 interacts with LYRM2 (BioGRID) [PMID 34079125]; LYRM7 (BioGRID) [PMID 34079125]; MAD2L1 (BioGRID) [PMID 28678347]; MAGEA3 (BioGRID) [PMID 31267705]; MAGED2 (BioGRID) [PMID 22863883]; MAP1B (BioGRID) [PMID 35777956]; MAP1LC3A (IntAct) [PMID 20562859]; MAP1LC3B (IntAct) [PMID 20562859]; MAP3K7 (IntAct/BioGRID) [PMID 32707033]; MAPK1 (BioGRID) [PMID 28099845]; MAPK3 (BioGRID) [PMID 28099845]; MAPT (IntAct) [PMID 26402096, 35063084]; MAX (BIND) [PMID 12808131]; MCPH1 (BioGRID) [PMID 29150431]; MCUR1 (BioGRID) [PMID 32877691]; MDH2 (BioGRID) [PMID 34079125]; ME2 (BioGRID) [PMID 34079125]; METTL14 (IntAct/BioGRID) [PMID 29507755]; MGME1 (BioGRID) [PMID 34079125]; MKNK2 (IntAct/BioGRID) [PMID 26496610]; MMAB (BioGRID) [PMID 34079125]; MOSPD2 (IntAct) [PMID 29858488]; MRM3 (BioGRID) [PMID 34079125]; MRPL12 (IntAct/BioGRID) [PMID 27173435, 34079125]; MRPL19 (BioGRID) [PMID 34079125].
TRAP1 interacts with MRPL24 (BioGRID) [PMID 34079125]; MRPL37 (BioGRID) [PMID 34079125]; MRPL42 (BioGRID) [PMID 34079125]; MRPL44 (BioGRID) [PMID 34079125]; MRPL45 (BioGRID) [PMID 34079125]; MRPL46 (BioGRID) [PMID 34079125]; MRPS17 (BioGRID) [PMID 34079125]; MRPS22 (BioGRID) [PMID 34079125]; MRPS24 (BioGRID) [PMID 34079125]; MRPS26 (BioGRID) [PMID 34079125]; MRPS27 (BioGRID) [PMID 34079125]; MRPS28 (BioGRID) [PMID 34079125]; MRPS31 (BioGRID) [PMID 34079125]; MRPS35 (BioGRID) [PMID 34079125]; MRPS6 (BioGRID) [PMID 34079125]; MRPS9 (BioGRID) [PMID 34079125]; MTERF3 (BioGRID) [PMID 34079125]; MTHFD1L (BioGRID) [PMID 34079125]; MTIF2 (BioGRID) [PMID 34079125]; MTNAP1 (BioGRID) [PMID 34079125]; MTPAP (BioGRID) [PMID 34079125]; MTRF1L (BioGRID) [PMID 34079125]; MYC (BIND/IntAct/BioGRID) [PMID 12808131, 21150319, 36424410]; MYH9 (BioGRID) [PMID 35271311]; MYL12B (IntAct/BioGRID) [PMID 27173435].
TRAP1 interacts with MYLK4 (IntAct/BioGRID) [PMID 32707033]; NAA40 (BioGRID) [PMID 33916271]; NANS (IntAct/BioGRID) [PMID 27173435]; NDN (IntAct/BioGRID) [PMID 32529326]; NDUFA10 (BioGRID) [PMID 34079125]; NDUFA6 (BioGRID) [PMID 34079125]; NDUFAF1 (BioGRID) [PMID 34079125]; NDUFAF2 (BioGRID) [PMID 34079125]; NDUFAF4 (BioGRID) [PMID 34079125]; NDUFAF5 (BioGRID) [PMID 34079125]; NDUFAF7 (BioGRID) [PMID 34079125]; NDUFS2 (BioGRID) [PMID 34079125]; NDUFS3 (BioGRID) [PMID 34079125]; NDUFS6 (BioGRID) [PMID 34079125]; NDUFV2 (BioGRID) [PMID 34079125]; NDUFV3 (BioGRID) [PMID 34079125]; NEK4 (IntAct/BioGRID) [PMID 25798074]; NFKB1 (IntAct) [PMID 25609649]; NFS1 (BioGRID) [PMID 34079125]; NIPSNAP1 (BioGRID) [PMID 34079125]; NME4 (BioGRID) [PMID 34079125]; NNT (BioGRID) [PMID 34079125]; NOP2 (BioGRID) [PMID 35271311]; NR2C2 (BioGRID) [PMID 30463901]; NR3C1 (BioGRID) [PMID 35124280].
TRAP1 interacts with NRG1 (HPRD) [PMID 12234937]; NT5DC2 (BioGRID) [PMID 34079125]; NTRK1 (BioGRID) [PMID 25921289]; NXF1 (BioGRID) [PMID 22658674]; OAT (BioGRID) [PMID 31536960, 34079125]; OBSL1 (BioGRID) [PMID 24711643]; OGDH (BioGRID) [PMID 34079125]; OGFR (BioGRID) [PMID 22863883]; OTUB1 (IntAct) [PMID 26752685]; OXA1L (BioGRID) [PMID 34079125]; OXCT1 (BioGRID) [PMID 31536960]; PA2G4 (IntAct/BioGRID) [PMID 27173435]; PARK7 (IntAct/BioGRID) [PMID 29128334]; PAX6 (IntAct/BioGRID) [PMID 26496610]; PCK2 (BioGRID) [PMID 34079125]; PCMT1 (BioGRID) [PMID 26344197]; PDE12 (BioGRID) [PMID 34079125]; PDHA1 (IntAct/BioGRID) [PMID 29128334, 34079125]; PDIA3 (IntAct/BioGRID) [PMID 27173435]; PDK1 (BioGRID) [PMID 34079125]; PDK3 (BioGRID) [PMID 34079125]; PDPR (BioGRID) [PMID 34079125]; PEX14 (IntAct) [PMID 19197237]; PFKM (BioGRID) [PMID 33025742]; PGD (BioGRID) [PMID 31536960].
TRAP1 interacts with PHB1 (BioGRID) [PMID 34079125]; PHB2 (BioGRID) [PMID 34079125]; PHF5A (BioGRID/HPRD) [PMID 12234937, 35831314]; PHGDH (BioGRID) [PMID 35271311]; PHOSPHO1 (IntAct/BioGRID) [PMID 28330616]; PINK1 (IntAct/DIP/BioGRID) [PMID 17579517, 31300519]; PKM (BioGRID) [PMID 26344197]; PLEKHA4 (BioGRID) [PMID 31091453]; PLS3 (IntAct/BioGRID) [PMID 27173435]; PNPLA8 (BioGRID) [PMID 34079125]; PNPT1 (BioGRID) [PMID 34079125]; POLDIP2 (BioGRID) [PMID 34079125]; POLG (BioGRID) [PMID 34079125]; POLRMT (BioGRID) [PMID 34079125]; PPA2 (BioGRID) [PMID 34079125]; PPIF (BioGRID) [PMID 34079125]; PPP1R15A (IntAct) [PMID 29109149]; PRC1 (BioGRID) [PMID 31586073]; PRDX5 (BioGRID) [PMID 26344197]; PREPL (BioGRID) [PMID 34079125]; PRKACB (IntAct/BioGRID) [PMID 23455922]; PRKCZ (IntAct/BioGRID) [PMID 32707033]; PRKD1 (IntAct/BioGRID) [PMID 31980649]; PRKN (BioGRID) [PMID 35256949, 35509820]; PRORP (BioGRID) [PMID 34079125].
TRAP1 interacts with PSMC4 (BioGRID) [PMID 21979464]; PTCD3 (BioGRID) [PMID 34079125]; PTGER4 (IntAct/BioGRID) [PMID 28298427]; PTPMT1 (BioGRID) [PMID 34079125]; PUF60 (BioGRID) [PMID 35831314]; PYCR1 (BioGRID) [PMID 34079125]; PYCR2 (BioGRID) [PMID 34079125]; PYGL (IntAct/BioGRID) [PMID 27173435]; QRSL1 (BioGRID) [PMID 34079125]; RAD21 (BioGRID) [PMID 22145905]; RAF1 (BioGRID) [PMID 36244648]; RARS2 (BioGRID) [PMID 34079125]; RB1 (BioGRID/HPRD) [PMID 8756626]; RBM17 (BioGRID/HPRD) [PMID 12234937, 35831314]; RBX1 (BioGRID) [PMID 30349055]; RECQL4 (BioGRID) [PMID 29229926]; RER1 (BioGRID) [PMID 35271311]; RHOA (BioGRID) [PMID 31871319]; RHOG (BioGRID) [PMID 31871319]; RHOJ (BioGRID) [PMID 31871319]; RIPK4 (BioGRID) [PMID 29435596]; RPE (BioGRID) [PMID 26344197]; RPL7A (BioGRID) [PMID 24113185]; RPS19 (BioGRID) [PMID 24113185]; RPS3 (BioGRID) [PMID 34079125].
TRAP1 interacts with RPUSD3 (BioGRID) [PMID 32877691]; RRP1B (IntAct) [PMID 20926688]; RTN4 (BioGRID) [PMID 35271311]; RTN4IP1 (BioGRID) [PMID 34079125]; RUFY1 (BioGRID) [PMID 36282215]; RUNX1 (BioGRID) [PMID 28533407]; RYK (BioGRID) [PMID 21875946]; SAMM50 (BioGRID) [PMID 34037656]; SDHA (BioGRID) [PMID 28099845, 34079125]; SDHAF3 (BioGRID) [PMID 34079125]; SF3A1 (IntAct/BioGRID/HPRD) [PMID 12234937, 27173435, 35831314]; SF3A2 (BioGRID/HPRD) [PMID 12234937]; SF3A3 (IntAct/BioGRID) [PMID 27173435]; SF3B1 (BioGRID/HPRD) [PMID 12234937, 35831314]; SF3B2 (BioGRID) [PMID 35831314]; SF3B3 (HPRD) [PMID 12234937]; SF3B4 (HPRD) [PMID 12234937]; SF3B5 (HPRD) [PMID 12234937]; SF3B6 (HPRD) [PMID 12234937]; SFXN1 (BioGRID) [PMID 34079125]; SHMT2 (BioGRID) [PMID 34079125]; SIRT4 (IntAct) [PMID 25525879]; SLC25A5 (BioGRID) [PMID 34079125]; SLC30A9 (BioGRID) [PMID 34079125]; SMAD4 (HPRD) [PMID 11278302].
TRAP1 interacts with SMNDC1 (HPRD) [PMID 12234937]; SMURF1 (BioGRID) [PMID 34662580]; SND1 (IntAct/BioGRID) [PMID 27173435]; SNRPA1 (HPRD) [PMID 12234937]; SNRPB (BioGRID/HPRD) [PMID 12234937, 35831314]; SNRPB2 (IntAct/BioGRID/HPRD) [PMID 12234937, 27173435]; SNRPD1 (HPRD) [PMID 12234937]; SNRPD2 (HPRD) [PMID 12234937]; SNRPD3 (HPRD) [PMID 12234937]; SNRPE (HPRD) [PMID 12234937]; SNRPG (HPRD) [PMID 12234937]; SNW1 (IntAct/BioGRID) [PMID 20467437]; SOAT1 (IntAct/BioGRID) [PMID 29128334]; SOD1 (IntAct/BioGRID) [PMID 26344197, 29128334]; SOX2 (BioGRID) [PMID 34732716]; SPDL1 (BioGRID) [PMID 30258100]; SRP68 (IntAct/BioGRID) [PMID 27173435]; SRSF1 (HPRD) [PMID 12234937]; SSBP1 (BioGRID) [PMID 34079125]; SSR4 (BioGRID) [PMID 34079125]; STAU1 (BioGRID) [PMID 36232890]; STIP1 (BioGRID) [PMID 33239621]; STOML2 (BioGRID) [PMID 34079125]; SUCLA2 (BioGRID) [PMID 34079125]; SUPV3L1 (BioGRID) [PMID 34079125].
TRAP1 interacts with SYTL4 (IntAct/BioGRID) [PMID 30021884]; TACO1 (BioGRID) [PMID 34079125]; TAGLN (IntAct) [PMID 32774160]; TARS2 (BioGRID) [PMID 34079125]; TES (BioGRID) [PMID 28378594]; TFCP2 (BioGRID) [PMID 31501420]; TGFBR1 (HPRD) [PMID 9545258, 11278302]; TGFBR2 (HPRD) [PMID 11278302]; THEM4 (BioGRID) [PMID 34079125]; THG1L (BioGRID) [PMID 34079125]; TIMM44 (BioGRID) [PMID 34079125]; TLR1 (HPRD) [PMID 16482509]; TLR6 (HPRD) [PMID 16482509]; TMEM41B (BioGRID) [PMID 30352685]; TMPRSS2 (BioGRID) [PMID 34709727]; TNFAIP8L1 (BioGRID) [PMID 35152003]; TNFRSF10A (IntAct/BioGRID) [PMID 30833792]; TNFRSF1A (DIP/BioGRID/HPRD) [PMID 7876093]; TNIP2 (BioGRID) [PMID 27609421]; TPM3 (IntAct/BioGRID) [PMID 21988832]; TRAF3IP1 (IntAct/BioGRID) [PMID 20391533]; TRIM33 (BioGRID) [PMID 36261009]; TRIM67 (BioGRID) [PMID 36215168]; TRMT1 (BioGRID) [PMID 34079125]; TRMT10C (BioGRID) [PMID 34079125].
TRAP1 interacts with TRMT5 (BioGRID) [PMID 34079125]; TXNRD2 (BioGRID) [PMID 31536960]; TYK2 (BioGRID) [PMID 31536960]; U2SURP (BioGRID/HPRD) [PMID 12234937, 35831314]; UBC (BioGRID) [PMID 16196087, 27182664]; UBE2M (BioGRID) [PMID 28581483]; UBE2N (IntAct/BioGRID) [PMID 27173435]; UBQLN2 (BioGRID) [PMID 30442662]; UBR5 (BioGRID) [PMID 33777788]; UFM1 (BioGRID) [PMID 26344197]; UQCRFS1 (BioGRID) [PMID 34079125]; USP7 (BioGRID) [PMID 22863883]; VAMP2 (BioGRID) [PMID 22939629]; VARS2 (BioGRID) [PMID 34079125]; VCAM1 (IntAct) [PMID 22623428]; VDAC1 (IntAct/BioGRID) [PMID 29128334]; VDAC2 (BioGRID) [PMID 22939629]; VIRMA (BioGRID) [PMID 29507755]; VWA8 (BioGRID) [PMID 34079125]; WDHD1 (BioGRID) [PMID 22939629]; WDR5 (BioGRID) [PMID 33022573]; WWOX (BioGRID) [PMID 30619736]; YAP1 (BioGRID) [PMID 31501420]; YARS2 (BioGRID) [PMID 34079125]; YWHAZ (IntAct) [PMID 15161933].
TRAP1 interacts with ZC3H18 (BioGRID) [PMID 29298432]; ZFYVE21 (BioGRID) [PMID 20890123]; ZNF207 (IntAct/BioGRID) [PMID 27173435]; ZRANB1 (BioGRID) [PMID 35944360].
TRAP1 is in a complex with CHERP (CORUM) [PMID 12234937]; DDX46 (CORUM) [PMID 12234937]; DHX15 (CORUM) [PMID 12234937]; DNAJC8 (CORUM) [PMID 12234937]; HMG20B (CORUM) [PMID 12234937]; HSPD1 (CORUM) [PMID 12234937]; PHF5A (CORUM) [PMID 12234937]; PUF60 (CORUM) [PMID 12234937]; RBM17 (CORUM) [PMID 12234937]; SF3A1 (CORUM) [PMID 12234937]; SF3A2 (CORUM) [PMID 12234937]; SF3A3 (CORUM) [PMID 12234937]; SF3B1 (CORUM) [PMID 12234937]; SF3B2 (CORUM) [PMID 12234937]; SF3B3 (CORUM) [PMID 12234937]; SF3B4 (CORUM) [PMID 12234937]; SF3B5 (CORUM) [PMID 12234937]; SF3B6 (CORUM) [PMID 12234937]; SMNDC1 (CORUM) [PMID 12234937]; SNRPA1 (CORUM) [PMID 12234937]; SNRPB (CORUM) [PMID 12234937]; SNRPB2 (CORUM) [PMID 12234937]; SNRPD1 (CORUM) [PMID 12234937]; SNRPD2 (CORUM) [PMID 12234937]; SNRPD3 (CORUM) [PMID 12234937].
TRAP1 is in a complex with SNRPE (CORUM) [PMID 12234937]; SNRPF (CORUM) [PMID 12234937]; SNRPG (CORUM) [PMID 12234937]; SRSF1 (CORUM) [PMID 12234937]; U2AF1 (CORUM) [PMID 12234937]; U2AF2 (CORUM) [PMID 12234937]; U2SURP (CORUM) [PMID 12234937].